adrenocorticotropic hormone secreting cell
Danio rerio, Alliance of Genome Resources curated wild-type expression

A basophil cell of the anterior pituitary that produces adrenocorticotropic hormone, or corticotropin.

Identifier: ZFA:0009216
Synonyms: corticotrope; corticotroph; corticotropin hormone secreting cell
Parent terms: is a anatomical entity; is a peptide hormone secreting cell; part of rostral pars anterior
Aspect: zebrafish anatomy

Genes expressed here (4):
- kiss1ra (KISS1 receptor a): (Adult, immunohistochemistry) PMID:31471710
- pcna (proliferating cell nuclear antigen): (Adult, immunohistochemistry) PMID:21536883
- pomca (proopiomelanocortin a): (Larval:Day 5, RNA in situ) PMID:12606280; (Larval:Protruding-mouth, RNA in situ) PMID:25489906
- pomcb (proopiomelanocortin b): (Adult, RNA in situ) PMID:31471710
